microRNA set: oxidoreductase activity, acting on NAD(P)H, oxygen as acceptor (GO:0050664)
Species: Mus musculus
Database: miEAA, GO Annotations indirect mature

microRNAs (1):
- mmu-miR-23b-3p
